Organism: Gallus gallus
Source: Gene Ontology annotations
Aspect: biological process
Evidence codes: IEA electronic annotation

Genes annotated directly (1):
- NRP2 (neuropilin 2): involved in, IEA

GO term: dorsal root ganglion morphogenesis
The developmental process by which a dorsal root ganglion is generated and organized.
Identifier: GO:1904835
Synonyms: ganglion of dorsal root morphogenesis; ganglion spinalis morphogenesis; spinal ganglion morphogenesis; spinal ganglion part of peripheral nervous system morphogenesis
Parent terms: is a ganglion morphogenesis; part of dorsal root ganglion development
